Gene list: DG(24:0/0:0/20:4n6)
Species: Homo sapiens
Database: Harmonizome dataset HMDB Metabolites of Enzymes
Link: http://www.hmdb.ca/metabolites/HMDB56124
Set type: metabolite
Association: protein-metabolite associations by manual literature curation
Measurement: association by literature curation

Genes (108):
- MOGAT2 (monoacylglycerol O-acyltransferase 2)
- PLCB1 (phospholipase C beta 1)
- ARHGAP45 (Rho GTPase activating protein 45)
- MOGAT3 (monoacylglycerol O-acyltransferase 3)
- PLCD1 (phospholipase C delta 1)
- CDS2 (CDP-diacylglycerol synthase 2)
- DGKD (diacylglycerol kinase delta)
- TRPC6 (transient receptor potential cation channel subfamily C member 6)
- PCYT1A (phosphate cytidylyltransferase 1A, choline)
- PRKCE (protein kinase C epsilon)
- RASGRP4 (RAS guanyl releasing protein 4)
- MYO9B (myosin IXB)
- GMIP (GEM interacting protein)
- PNLIPRP2 (pancreatic lipase related protein 2 (gene/pseudogene))
- PLPP2 (phospholipid phosphatase 2)
- PRKD2 (protein kinase D2)
- ARHGEF28 (Rho guanine nucleotide exchange factor 28)
- DGAT2 (diacylglycerol O-acyltransferase 2)
- PITPNM1 (phosphatidylinositol transfer protein membrane associated 1)
- SGMS2 (sphingomyelin synthase 2)
- LIPE (lipase E, hormone sensitive type)
- PRKCA (protein kinase C alpha)
- DAGLA (diacylglycerol lipase alpha)
- PLCZ1 (phospholipase C zeta 1)
- DAGLB (diacylglycerol lipase beta)
- CDC42BPA (CDC42 binding protein kinase alpha)
- PNPLA2 (patatin like domain 2, triacylglycerol lipase)
- ROCK2 (Rho associated coiled-coil containing protein kinase 2)
- PRKCQ (protein kinase C theta)
- STAC3 (SH3 and cysteine rich domain 3)
- DGKB (diacylglycerol kinase beta)
- DGKQ (diacylglycerol kinase theta)
- ARHGAP29 (Rho GTPase activating protein 29)
- PRKCI (protein kinase C iota)
- TRPC3 (transient receptor potential cation channel subfamily C member 3)
- PLCB4 (phospholipase C beta 4)
- DGKE (diacylglycerol kinase epsilon)
- PLCB2 (phospholipase C beta 2)
- PLPP3 (phospholipid phosphatase 3)
- PGS1 (phosphatidylglycerophosphate synthase 1)
- PRKCD (protein kinase C delta)
- PNLIP (pancreatic lipase)
- PLCB3 (phospholipase C beta 3)
- PLCD3 (phospholipase C delta 3)
- RASGRP2 (RAS guanyl releasing protein 2)
- CDC42BPG (CDC42 binding protein kinase gamma)
- RAPGEF2 (Rap guanine nucleotide exchange factor 2)
- ARAF (A-Raf proto-oncogene, serine/threonine kinase)
- UNC13A (unc-13 homolog A)
- PNLIPRP1 (pancreatic lipase related protein 1)
- GAL3ST1 (galactose-3-O-sulfotransferase 1)
- DGKI (diacylglycerol kinase iota)
- AWAT1 (acyl-CoA wax alcohol acyltransferase 1)
- KSR1 (kinase suppressor of ras 1)
- DGKK (diacylglycerol kinase kappa)
- LPL (lipoprotein lipase)
- PRKCB (protein kinase C beta)
- AGK (acylglycerol kinase)
- PRKCH (protein kinase C eta)
- DEF8 (differentially expressed in FDCP 8 homolog)
- KSR2 (kinase suppressor of ras 2)
- PLEKHM1 (pleckstrin homology and RUN domain containing M1)
- AWAT2 (acyl-CoA wax alcohol acyltransferase 2)
- DGAT2L6 (diacylglycerol O-acyltransferase 2 like 6)
- DGKH (diacylglycerol kinase eta)
- PLEKHM3 (pleckstrin homology domain containing M3)
- CEL (carboxyl ester lipase)
- DGKG (diacylglycerol kinase gamma)
- SGMS1 (sphingomyelin synthase 1)
- SLC27A1 (solute carrier family 27 member 1)
- RAF1 (Raf-1 proto-oncogene, serine/threonine kinase)
- VAV2 (vav guanine nucleotide exchange factor 2)
- PNLIPRP3 (pancreatic lipase related protein 3)
- ROCK1 (Rho associated coiled-coil containing protein kinase 1)
- PLCH2 (phospholipase C eta 2)
- PLPP1 (phospholipid phosphatase 1)
- TRPC7 (transient receptor potential cation channel subfamily C member 7)
- PRKD3 (protein kinase D3)
- PLCE1 (phospholipase C epsilon 1)
- CHPT1 (choline phosphotransferase 1)
- PRKCZ (protein kinase C zeta)
- LIPF (lipase F, gastric type)
- CDS1 (CDP-diacylglycerol synthase 1)
- UNC13C (unc-13 homolog C)
- DGKA (diacylglycerol kinase alpha)
- PNPLA3 (patatin like domain 3, 1-acylglycerol-3-phosphate O-acyltransferase)
- BRAF (B-Raf proto-oncogene, serine/threonine kinase)
- RASSF1 (Ras association domain family member 1)
- MOGAT1 (monoacylglycerol O-acyltransferase 1)
- PNPLA4 (patatin like domain 4, phospholipase and triacylglycerol lipase)
- PLCG2 (phospholipase C gamma 2)
- LIPC (lipase C, hepatic type)
- AKAP13 (A-kinase anchoring protein 13)
- ARHGEF2 (Rho/Rac guanine nucleotide exchange factor 2)
- PRKD1 (protein kinase D1)
- RASGRP1 (RAS guanyl releasing protein 1)
- PRKCG (protein kinase C gamma)
- PLCH1 (phospholipase C eta 1)
- UNC13B (unc-13 homolog B)
- TNS2 (tensin 2)
- CDIPT (CDP-diacylglycerol--inositol 3-phosphatidyltransferase)
- VAV3 (vav guanine nucleotide exchange factor 3)
- LIPG (lipase G, endothelial type)
- DGAT1 (diacylglycerol O-acyltransferase 1)
- PLCG1 (phospholipase C gamma 1)
- CDC42BPB (CDC42 binding protein kinase beta)
- CIT (citron rho-interacting serine/threonine kinase)
- PLCD4 (phospholipase C delta 4)
